protein-glutamine glutaminase activity
Sus scrofa, Gene Ontology annotations

Catalysis of the reaction: L-glutaminyl-[protein] + H2O = L-glutamyl-[protein] + NH4+.

Identifier: GO:0050568
Parent terms: is a hydrolase activity, acting on carbon-nitrogen (but not peptide) bonds, in linear amides; is a catalytic activity, acting on a protein
Aspect: molecular function
Evidence codes: IEA electronic annotation

Genes annotated directly (1):
- TGM2 (transglutaminase 2): enables, IEA
